Set: cdc73/paf1 complex
Species: Homo sapiens
Database: Harmonizome dataset COMPARTMENTS Curated Protein Localization Evidence Scores
Description: A multiprotein complex that associates with RNA polymerase II and general RNA polymerase II transcription factor complexes and may be involved in both transcriptional initiation and elongation. In Saccharomyces the complex contains Paf1p, Cdc73p, Ctr9p, Rtf1p, and Leo1p. (Gene Ontology, GO_0016593)
Set type: cellular component
Association: protein-cellular component associations by integrating evidence from manual literature curation
Measurement: association by literature curation

Genes (7):
LEO1 CDC73 CTR9 PEX2 RTF1 PAF1 SKIC8
